Organism: Caenorhabditis elegans
Source: WormBase anatomy annotations

Genes expressed here (46):
- lgc-55 (Ligand-Gated ion Channel): WBPaper00033406; WBPaper00048522
- kel-8 (BACK domain-containing protein;BTB domain-containing protein;Kelch-like protein 8): WBPaper00027017
- pdf-1 (Pigment dispersing factor homolog pdf-1): WBPaper00041718; WBPaper00060815 | enriched, WBPaper00061340; WBPaper00065841
- unc-7 (Innexin;Innexin unc-7): WBPaper00034741 | enriched, WBPaper00061340; WBPaper00065841
- unc-17 (Vesicular acetylcholine transporter unc-17): WBPaper00049020 | enriched, WBPaper00061340; WBPaper00065841
- ace-2 (Carboxylic ester hydrolase): WBPaper00049020
- rig-1 (neuRonal IGCAM): WBPaper00033047
- ceh-48 (One cut domain family member): WBPaper00060123 | enriched, WBPaper00061340
- cam-1 (Tyrosine-protein kinase receptor cam-1): WBPaper00003851
- unc-3 (Transcription factor unc-3): WBPaper00049020 | enriched, WBPaper00061340; WBPaper00065841
- ceh-31 (Homeobox protein ceh-31): WBPaper00060123 | enriched, WBPaper00061340; WBPaper00065841
- gnrr-6 (G-protein coupled receptors family 1 profile domain-containing protein): WBPaper00059841 | enriched, WBPaper00061340; WBPaper00065841
- ceh-30 (Homeobox protein ceh-30): WBPaper00060123 | enriched, WBPaper00061340
- ncam-1 (NCAM (neural cell adhesion molecule) homolog): WBPaper00033047
- ceh-18 (Homeobox protein ceh-18;POU domain protein): WBPaper00060123 | enriched, WBPaper00061340
- dkf-1 (Serine/threonine-protein kinase dkf-1): WBPaper00027322
- twk-40 (Potassium channel domain-containing protein): WBPaper00064001 | enriched, WBPaper00061340
- inx-19 (Innexin-19): WBPaper00034741 | enriched, WBPaper00065841
- lgc-58 (Ligand-Gated ion Channel): WBPaper00015370
- exc-7 (RRM domain-containing protein): WBPaper00058767
- lite-1 (High-energy light unresponsive protein 1): WBPaper00046411
- unc-46 (Lysosome-associated membrane glycoprotein 5): WBPaper00050266 | enriched, WBPaper00061340; WBPaper00065841
- fax-1 (Nuclear hormone receptor family member fax-1): WBPaper00026828 | enriched, WBPaper00061340
- sra-11 (Serpentine receptor class alpha-11): WBPaper00002314; WBPaper00024232; WBPaper00033406; 2 more
- cho-1 (High-affinity choline transporter 1): WBPaper00049020
- egl-3 (Neuroendocrine convertase 2): WBPaper00004977
- acr-15 (Acetylcholine receptor subunit alpha-type acr-15): WBPaper00028761 | enriched, WBPaper00061340; WBPaper00065841
- nmr-1 (LITAF domain-containing protein): WBPaper00060815 | enriched, WBPaper00065841
- unc-6 (Netrin unc-6): WBPaper00002378 | enriched, WBPaper00065841
- dop-6 (G-protein coupled receptors family 1 profile domain-containing protein): WBPaper00060815
- lin-41 (Protein lin-41): WBPaper00061922
- unc-8 (Degenerin unc-8): WBPaper00002646
- dop-2 (Dopamine receptor 2): WBPaper00060815
- pef-1 (Serine/threonine-protein phosphatase with EF-hands pef-1): WBPaper00004766
- glr-4 (GLutamate Receptor family (AMPA)): WBPaper00060815 | enriched, WBPaper00065841
- grk-2 (G protein-coupled receptor kinase 2): WBPaper00053144
- add-1 (Adducin-related protein 1;Class II aldolase/adducin N-terminal domain-containing protein): WBPaper00040733 | enriched, WBPaper00065841
- lim-7 (LIM/homeobox protein lim-7): WBPaper00060123 | enriched, WBPaper00061340; WBPaper00065841
- rab-6.1 (Ras-related protein rab-6.1): WBPaper00049258
- zag-1 (Zinc finger E-box-binding homeobox protein zag-1): WBPaper00055360
- sax-3 (Protein sax-3): WBPaper00002997; WBPaper00060815 | enriched, WBPaper00061340
- glr-1 (Glutamate receptor 1): WBPaper00004567; WBPaper00002308 | enriched, WBPaper00065841
- unc-80 (Protein unc-80): WBPaper00064001 | enriched, WBPaper00061340; WBPaper00065841
- rig-6 (Contactin rig-6): WBPaper00033047
- glr-5 (GLutamate Receptor family (AMPA)): WBPaper00004567 | enriched, WBPaper00065841
- unc-42 (Homeobox protein unc-42): WBPaper00049020; WBPaper00060123; WBPaper00061549 | enriched, WBPaper00061340; WBPaper00065841

Genes expressed here: WBPaper00060123 (11):
- ceh-41 (Homeobox domain-containing protein)
- ceh-82 (Homeobox domain-containing protein)
- ceh-100 (Homeobox domain-containing protein)
- ceh-88 (Homeobox domain-containing protein)
- ceh-74 (Homeobox domain-containing protein)
- ceh-38 (Homeobox protein ceh-38;One cut domain family member)
- ceh-44 (Homeobox protein cut-like ceh-44)
- ceh-89 (Homeodomain-only protein)
- ceh-58 (Homeobox domain-containing protein)
- ceh-39 (Homeobox protein ceh-39)
- ceh-21 (Homeobox protein ceh-21)

Genes expressed here: enriched, WBPaper00061340; WBPaper00065841 (85):
- F53C3.4 (CX domain-containing protein)
- acr-8 (AcetylCholine Receptor)
- C54D10.5 (G-protein coupled receptors family 1 profile domain-containing protein)
- nca-2 (Ion transport domain-containing protein)
- sem-4 (Spalt-like protein sem-4)
- nlp-14 (Neuropeptide-Like Protein)
- nhr-95 (Nuclear Hormone Receptor family)
- snn-1 (ATP-grasp domain-containing protein)
- twk-32 (Fibronectin type-III domain-containing protein)
- npr-25 (G-protein coupled receptors family 1 profile domain-containing protein)
- glb-32 (Globin domain-containing protein)
- cha-1 (Choline O-acetyltransferase)
- F32B5.2 (Glycoprotein)
- nssp-58 (Protein quiver)
- rpy-1 (43 kDa receptor-associated protein of the synapse homolog)
- nlp-8 (SFDRMGGTEFGLM)
- ZK470.1 (Mpv17-like protein 2)
- nlp-21 (Neuropeptide-Like Protein)
- C26D10.6 (G protein)
- hot-5 (Homolog of Odr-2 (Two))
- F53A2.1 (DUF19 domain-containing protein)
- dmsr-4 (G-protein coupled receptors family 1 profile domain-containing protein)
- npr-10 (G-protein coupled receptors family 1 profile domain-containing protein)
- unc-104 (Kinesin-like protein unc-104)
- acs-1 (Medium-chain acyl-CoA ligase ACSF2, mitochondrial)
- sol-2 (CUB domain-containing protein)
- dmsr-7 (G-protein coupled receptors family 1 profile domain-containing protein)
- Y76B12C.9 (NUP50 domain-containing protein)
- Y53F4B.51 (uncharacterized protein)
- kpc-1 (Furin-like protease kpc-1)
- glb-18 (Globin domain-containing protein)
- nssp-15 (uncharacterized protein)
- flp-18 (SVPGVLRF-amide 3)
- agr-1 (Agrin)
- glc-4 (Glutamate-gated ChLoride channel)
- Y73B6BL.270 (uncharacterized protein)
- W02C12.2 (CX3C2 protein;Proteolipid protein 2)
- F32B4.5 (KCTD8/12/16 H1 domain-containing protein)
- oig-4 (Immunoglobulin domain-containing protein oig-4)
- npr-35 (G-protein coupled receptors family 1 profile domain-containing protein)
- acr-16 (Acetylcholine receptor subunit alpha-type acr-16)
- egl-38 (Paired box protein 5 homolog)
- glb-33 (G-protein coupled receptors family 1 profile domain-containing protein)
- ptb-1 (RRM domain-containing protein)
- sol-1 (Suppressor of lurcher protein 1)
- lgc-31 (Neur_chan_memb domain-containing protein;Neurotransmitter-gated ion-channel transmembrane domain-containing protein)
- nssp-33 (DUF19 domain-containing protein)
- aptf-4 (Transcription factor aptf-4)
- maf-1 (Neural retina-specific leucine zipper protein)
- tbc-8 (Rab GTPase-activating protein tbc-8)
- lron-3 (LRRCT domain-containing protein)
- W07A12.8 (DapB_N domain-containing protein)
- ser-4 (G-protein coupled receptors family 1 profile domain-containing protein)
- F54B3.4 (Neuropeptide-Like Protein)
- F32D1.3 (TPR_REGION domain-containing protein;dolichyl-phosphate-mannose--protein mannosyltransferase)
- hic-1 (Lens fiber membrane intrinsic protein)
- C39F7.1 (HET domain-containing protein;uncharacterized protein)
- msa-1 (uncharacterized protein)
- ZK721.3 (G_PROTEIN_RECEP_F1_2 domain-containing protein)
- cdka-1 (Cyclin-dependent kinase 5 activator 1)
- lev-10 (CUB domain-containing protein)
- sprr-1 (G-protein coupled receptors family 1 profile domain-containing protein)
- rgef-1 (Ras guanyl-releasing protein 3)
- unc-77 (Sodium leak channel NALCN)
- stg-2 (STarGazin (mammalian calcium channel) homolog)
- neto-1 (CUB domain-containing protein)
- Y72A10A.1 (F-box domain-containing protein;F-box/FBD/LRR-repeat protein;FBD domain-containing protein)
- mfsd-6 (Major facilitator superfamily associated domain-containing protein)
- flp-14 (KHEYLRF-amide 4)
- tig-2 (TGF-beta family profile domain-containing protein)
- nlg-1 (Carboxylesterase type B domain-containing protein;Neuroligin-1)
- sra-3 (Serpentine receptor class alpha-3)
- twk-23 (Potassium channel domain-containing protein)
- K02E10.5 (CKLF-like MARVEL transmembrane domain containing 6)
- rig-3 (Neuronal immunoglobulin domain-containing protein rig-3)
- flp-9 (KPSFVRF-amide 2)
- atln-2 (GB1/RHD3-type G domain-containing protein)
- oig-1 (Immunoglobulin domain-containing protein oig-1)
- dop-3 (Dopamine receptor 3)
- hot-1 (Homolog of Odr-2 (Two))
- nssp-40 (Protein quiver)
- npr-13 (G-protein coupled receptors family 1 profile domain-containing protein;G_PROTEIN_RECEP_F1_2 domain-containing protein)
- frpr-17 (G-protein coupled receptors family 1 profile domain-containing protein)
- unc-79 (Uncoordinated protein 79)
- nssp-8 (Neuropeptide-Like Protein)

Genes expressed here: enriched, WBPaper00061340 (198):
abts-3, acc-4, acly-2, acy-1, aex-3, AH9.6, aldo-1, arr-1, atat-2, avr-14, B0361.4, B0395.3, ben-1, C04G2.10, C05C12.1, C08G9.1, C09F5.3, C14H10.3, C15H9.9, C17H12.10, C18D1.2, C24A3.2, C25A8.5, C29H12.6, C31H5.5,
C54G4.5, C55C3.8, calf-1, casy-1, cccp-1, ccdc-149, cdh-9, ceh-23, cla-1, cmd-1, col-68, cpd-2, cpx-1, ctbp-1, D1079.1, DH11.5, E02A10.3, eat-6, egl-21, eva-1, F09B9.5, F09G8.5, F10E7.9, F13D12.8, F15G9.1,
F15G9.6, F16B3.3, F17C8.3, F25E5.16, F28E10.1, F32B4.2, F32D8.15, F38B6.6, F39H12.3, F43C9.2, F43G6.4, F46C5.4, F53B1.3, F53F8.6, F54E4.3, F55C12.4, F57B7.2, F58H10.1, fkb-8, fmi-1, fox-1, frm-1, frm-3, frm-8, ftt-2,
gakh-1, glb-3, gpc-2, gpr-158, gst-11, his-35, his-37, his-41, ida-1, igcm-1, inx-1, jip-1, jkk-1, jnk-1, K02F2.5, K10C8.4, lad-2, lat-1, lec-3, lev-1, lgc-38, lgc-40, lim-9, lin-2, lin-24,
lon-2, M176.5, M60.6, M60.7, mab-20, marc-4, max-1, mbl-1, mec-12, mpz-1, mrps-14, mtpn-1, ncs-2, nlf-1, npr-21, nrsn-1, nsf-1, nspb-10, nsph-3.2, nssp-22, nssp-23, nssp-43, nssp-60, nssp-70, nssp-84,
octr-1, pcdr-1, pdl-1, pgal-1, pghm-1, pqn-36, prmn-1, R04E5.7, R05C11.4, R08D7.5, rab-19, rab-3, rabi-1, rgs-6, ric-19, ric-4, rimb-1, rnp-9, sad-1, sbt-1, set-11, sipa-1, slc-17.2, slo-2, snt-1,
snt-3, soc-3, srab-14, srv-24, sto-3, sup-1, T01C1.4, T01G1.2, T10B5.4, T10C6.7, T14B4.8, T21D9.2, T23F2.3, T23F2.5, T28D6.4, tag-180, tbc-7, ten-1, tpan-1, trpp-9, tsct-1, tsp-7, ubh-1, ubql-1, unc-1,
unc-115, unc-41, unc-53, unc-69, unc-76, W05E10.5, W05H12.1, W10C4.1, Y106G6G.2, Y32H12A.6, Y39G8C.2, Y41E3.7, Y54E10BL.3, Y54G2A.26, Y54G2A.41, Y57G11C.22, Y73F8A.5, ZC434.9, ZC581.9, ZK1320.5, ZK287.1, ZK652.8, ZK673.11

Genes expressed here: enriched, WBPaper00065841 (228):
C37C3.11, nmr-2, F43E2.11, ZK622.1, arrd-15, D1005.6, tmc-1, nssp-30, lgc-37, T05B9.2, K09F6.6, F53C3.6, F36H12.14, glr-2, fcd-2, Y39A3A.3, rpom-1, C03H5.10, C38C3.6, nlp-11, twk-2, glb-10, nssp-18, ptr-17, C04A11.2,
flp-16, lgc-47, acr-23, adt-1, F52A8.3, ckr-1, acr-9, gopc-1, F52G3.4, Y47G6A.36, nssp-80, spe-36, Y82E9BL.12, znf-474, gar-2, pgp-5, sprr-3, C10B5.3, F54B3.2, btbz-2, faah-6, C04E6.8, F43C1.7, B0207.10, Y71G12B.18,
myo-6, ZK131.11, npr-2, nra-1, smoc-1, unc-40, linc-166, nhr-6, sfxn-1.1, zig-8, ZK721.4, T20F7.5, nssp-87, B0034.5, K03A1.4, nlp-1, F46A8.11, F21C10.10, D2096.5, zip-5, rabr-2, lgc-53, C50H11.13, F36D4.4, dbl-1,
T19H5.4, K09F6.15, ugt-50, del-1, R04B3.3, spe-41, sprr-2, W04C9.5, Y41C4A.17, K01A11.8, E03H4.3, T10G3.8, siss-1, Y41C4A.1, dop-4, H10D18.5, gab-1, hizr-1, lgc-39, K01A11.1, K09C6.6, amx-2, mgl-2, nlp-15, gem-4,
dars-1, nlp-5, txt-13, twk-46, ugt-65, prx-1, nssp-64, nssp-21, F49B2.6, nssp-75, H43I07.4, slc-17.5, oig-5, F36H9.7, inx-18, F53C3.3, F54F7.2, T28B4.2, plc-1, ncx-1, dlc-2, Y69A2AR.14, spe-15, F26G1.1, Y37F4.1,
mca-2, C47E8.3, F13H10.5, trp-2, rund-1, F28B4.4, nlp-53, Y22D7AR.12, mrck-1, tkr-3, Y56A3A.41, Y54G2A.16, F55D12.2, Y37H9A.2, T02C12.4, F19C6.3, glb-14, his-70, B0563.7, gst-16, Y38A10A.2, gnrr-5, rig-5, lin-11, H23N18.6,
hpo-34, slc-17.4, frpr-5, lst-4, F42A9.18, srsy-2, deg-1, K06B4.4, atic-1, ttr-44, Y60A9.1, F26D2.10, nlp-47, F53C3.5, acr-18, ZK849.1, glb-23, F41H8.1, acp-6, cua-1, mnr-1, K09F6.10, Y34B4A.10, slcf-2, nanp-1,
K09F6.9, gon-1, flap-1, acr-14, T10E9.5, hsp-70, uggt-2, ilys-4, clc-7, W01B11.1, asp-9, arrd-26, F49C12.4, ZK622.5, twk-26, unc-96, efn-4, itm-2, frpr-21, dop-5, ugt-57, C06E4.2, F31B12.3, ksr-2, egl-2,
C23H3.9, K09C6.10, pgp-6, ckr-2, aptf-3, npr-29, nlp-57, ZK1073.2, msp-52, srg-33, F46A8.1, F36H12.5, aex-1, K10C9.1, clh-2, nlp-81, zig-5, T06F4.1, gpa-14, K06A4.2, smu-1, tbx-2, spp-25, gnrr-7, pes-4,
gmap-1, C54E4.1, F44G4.6

Structure: AVBL
Ventral cord interneuron, synapses onto VB and DB motor neurons; formerly called beta.
Identifier: WBbt:0003868
Parent terms: is a lateral ganglion left neuron; is a AVB; is a head neuron; is a embryonic cell
